Organism: Candida parapsilosis CDC317
Source: Gene Ontology annotations
Aspect: biological process
Evidence codes: IEA electronic annotation

Genes annotated directly: acts upstream of or within, IEA (17):
YUH2, UBC4, PRE8, CPAR2_206310, RTT101, CPAR2_405040, PUP2, CPAR2_212280, PRE9, NPL4, PRE10, CPAR2_405550, PRE5, PRE6, SCL1, CDC48, CPAR2_808590

Further genes annotated to more specific terms (21):
CPAR2_802090, UBP6, CPAR2_100630, RAD6, SNF7, CPAR2_806460, VPS24, CPAR2_601390, VPS27, VPS36, HSE1, CPAR2_603430, VPS20, CPAR2_400830, CDH1, VPS2, CPAR2_701190, VPS22, VPS4, CPAR2_205130, VPS28

GO term: ubiquitin-dependent protein catabolic process
The chemical reactions and pathways resulting in the breakdown of a protein or peptide by hydrolysis of its peptide bonds, initiated by the covalent attachment of a ubiquitin group, or multiple ubiquitin groups, to the protein.
Identifier: GO:0006511
Synonyms: ubiquitin-dependent protein breakdown; ubiquitin-dependent protein catabolism; ubiquitin-dependent protein degradation; ubiquitin-dependent proteolysis
Parent terms: is a modification-dependent protein catabolic process
Child terms with annotated genes: proteasome-mediated ubiquitin-dependent protein catabolic process (12); ubiquitin-dependent protein catabolic process via the multivesicular body sorting pathway (11)
